Nucleophosmin (NPM1)
Therapeutic Target Database, clinical trial target

Gene: NPM1
Synonyms: Numatrin; Nucleolar protein NO38; Nucleolar phosphoprotein B23; NPM
Function: Binds ribosome presumably to drive ribosome nuclear export. Associated with nucleolar ribonucleoprotein structures and bind single-stranded nucleic acids. Acts as a chaperonin for the core histones H3, H2B and H4. Stimulates APEX1 endonuclease activity on apurinic/apyrimidinic (AP) double-stranded DNA but inhibits APEX1 endonuclease activity on AP single-stranded RNA. May exert a control of APEX1 endonuclease activity within nucleoli devoted to repair AP on rDNA and the removal of oxidized rRNA molecules. In concert with BRCA2, regulates centrosome duplication. Regulates centriole duplication: phosphorylation by PLK2 is able to trigger centriole replication. Negatively regulates the activation of EIF2AK2/PKR and suppresses apoptosis through inhibition of EIF2AK2/PKR autophosphorylation. Antagonizes the inhibitory effect of ATF5 on cell proliferation and relieves ATF5-induced G2/M blockade. In complex with MYC enhances the transcription of MYC target genes. Involved in diverse cellular processes such as ribosome biogenesis, centrosome duplication, protein chaperoning, histone assembly, cell proliferation, and regulation of tumor suppressors p53/TP53 and ARF.

Drugs by highest clinical status
Phase 1/2: IPP-204106 (modulator)
